vagina atresia
Mus musculus (genes given as human orthologs), Harmonizome dataset MPO Gene-Phenotype Associations

Link: http://www.informatics.jax.org/searches/Phat.cgi?id=MP:0001144
Set type: phenotype
Association: gene-phenotype associations from phenotyping studies of knockout mice
Measurement: association by various assays depending on phenotype

Genes (16):
- LRP2 (LDL receptor related protein 2)
- GPC3 (glypican 3)
- VANGL2 (VANGL planar cell polarity protein 2)
- PAX8 (paired box 8)
- AR (androgen receptor)
- CGA (glycoprotein hormones, alpha polypeptide)
- MERTK (MER proto-oncogene, tyrosine kinase)
- CDKN1C (cyclin dependent kinase inhibitor 1C)
- DHX58 (DExH-box helicase 58)
- IGF2R (insulin like growth factor 2 receptor)
- BMF (Bcl2 modifying factor)
- EPHA1 (EPH receptor A1)
- LHFPL2 (LHFPL tetraspan subfamily member 2)
- FSHR (follicle stimulating hormone receptor)
- KITLG (KIT ligand)
- OVOL1 (ovo like transcriptional repressor 1)
